Organism: Caenorhabditis elegans
Source: WormEnrichr library Coexpression Predicted GO Biological Process 2018
Set type: genes predicted for the term from their co-expression with genes already linked to it

Genes (58):
spd-5, cdc-25.1, gon-4, exo-3, K12D12.5, ctf-4, cpb-3, gld-3, mut-7, slx-1, fem-3, klp-19, tim-1, isw-1, chl-1, exo-1, cku-70, rga-3, plk-1, hcp-4, hsr-9, sun-1, rad-51, wee-1.3, icp-1,
glp-1, rcor-1, dscc-1, zif-1, dna-2, ima-1, mcm-10, hop-1, tdpt-1, lin-54, rtel-1, ZK973.1, pgap-1, pold-1, pash-1, scc-1, htp-3, ifet-1, snpc-1.2, ztf-8, lex-1, F52B5.2, nasp-2, ari-1.4, daf-18,
mre-11, orc-1, hira-1, inx-22, msh-6, mes-4, drsh-1, eri-1

Gene set: double-strand break repair via homologous recombination (GO:0000724)
